Gene list: adam15
Organism: Homo sapiens
Source: Harmonizome dataset GeneRIF Biological Term Annotations
Set type: biological term
Association: gene-biological term associations from literature-supported statements describing functions of genes
Measurement: association by literature curation
ADAM metallopeptidase domain 15. The protein encoded by this gene is a member of the ADAM (a disintegrin and metalloproteinase) protein family. ADAM family members are type I transmembrane glycoproteins known to be involved in cell adhesion and proteolytic ectodomain processing of cytokines and adhesion molecules. This protein contains multiple functional domains including a zinc-binding metalloprotease domain, a disintegrin-like domain, as well as a EGF-like domain. Through its disintegrin-like domain, this protein specifically interacts with the integrin beta chain, beta 3. It also interacts with Src family protein-tyrosine kinases in a phosphorylation-dependent manner, suggesting that this protein may function in cell-cell adhesion as well as in cellular signaling. Multiple alternatively spliced transcript variants encoding distinct isoforms have been observed. [provided by RefSeq, Jul 2008] (NCBI Entrez Gene Database, 8751)

Genes (16):
ADAM28 PTK2 MAPK1 HSPA5 CDH5 ADAM17 ADAM10 SNX33 NPHP1 ADAM15 MAPK3 TICAM1 FCER2 ERBB2 ADAM8 CDH1
